Gene set: cell-cell adhesion via plasma-membrane adhesion molecules
Species: Homo sapiens
Database: Harmonizome dataset GO Biological Process Annotations 2025
Description: The attachment of one cell to another cell via adhesion molecules that are at least partially embedded in the cell membrane. (Gene Ontology, GO_0098742)
Link: http://amigo.geneontology.org/amigo/term/GO:0098742
Set type: biological process
Association: gene-biological process associations from curated gene annotations
Measurement: association by literature curation

Genes (172):
ROBO3, LRFN4, IGSF11, IGSF9, CLDN18, SDK1, ROBO4, UMOD, DSCAML1, ADGRL3, CELSR2, CEACAM5, MMP24, DSCAM, CDHR3, ALCAM, CDH24, ACVR1, CADM2, ITGAL, PECAM1, CLDN19, SLITRK3, PVR, CDH6,
KIRREL3, CLDN20, SCARF1, CDH11, CDH10, PLXNB3, CLDN23, CD6, CLDN9, REG3A, CDH13, FLRT3, CNTN6, CXADR, PCDHB3, AMIGO3, CLDN4, FAT4, CEACAM1, CDH18, CDH17, ITGB1, SLITRK1, FGFRL1, GRID2,
AMIGO2, CRB1, PCDHB6, CDH12, CDH19, DCHS1, PTPRS, CLDN12, ITGAM, ROBO1, CLDN2, TENM3, PTPRM, PCDHGC3, CRTAM, NECTIN3, EMB, VCAM1, NECTIN4, ESAM, CADM4, CLDN22, LRRC4C, MYOT, CLDN6,
CDH8, SLITRK5, NECTIN2, SELE, CLDN1, BSG, CLDN5, CD177, PCDHB5, PSG2, CRB2, FAT2, SELL, CLDN15, CDH22, NTNG2, CLDN17, PCDHB14, SDK2, PSG11, PCDHB13, PCDHB9, CNTN4, MPZL2, CLDN7,
CDH26, CLDN14, PTPRF, GATA5, FZR1, CDH9, PCDHB4, CLDN16, CEACAM8, ROBO2, MPZ, CEACAM6, CD164, LRRC4, CADM3, CDH20, SELENOP, PSG5, DSG2, ICAM1, LRRC4B, LRFN5, CADM1, CDH5, MAG,
PCDHB11, PKD1, DSG1, UNC5D, PCDHB16, PTPRD, TGFB2, JAML, CD84, HMCN2, NECTIN1, AMIGO1, SLITRK2, NEXN, CNTN2, NRXN1, CDH23, ATP2C1, CDH2, CLDN8, L1CAM, SCARF2, CDH4, PLXNB2, CLDN11,
PCDHB10, CBLN1, ITGB2, TRO, LGALS7B, NLGN1, GPC4, PTPRT, PCDHGB4, CDH15, HMCN1, NPTN, IL1RAPL1, MYPN, IGSF21, CLDN10, PCDHA7, PALLD, TGFBR2, PTK7, CD209, PCDHB2
